Organism: Mus musculus
Source: miEAA, TransmiR Transcription factors precursor

microRNAs (58):
- mmu-mir-30e
- mmu-mir-7016
- mmu-mir-8092
- mmu-mir-6984
- mmu-mir-697
- mmu-mir-12197
- mmu-mir-6958
- mmu-mir-5122
- mmu-mir-7019
- mmu-mir-3572
- mmu-mir-1930
- mmu-mir-6947
- mmu-mir-7027
- mmu-mir-707
- mmu-mir-8094
- mmu-mir-7648
- mmu-mir-7651
- mmu-mir-6948
- mmu-mir-6905
- mmu-mir-688
- mmu-mir-6998
- mmu-mir-8102
- mmu-mir-423
- mmu-mir-1894
- mmu-mir-6975
- mmu-mir-7037
- mmu-mir-6913
- mmu-mir-7028
- mmu-mir-3971
- mmu-mir-3098
- mmu-mir-7225
- mmu-mir-3473g
- mmu-mir-7669
- mmu-mir-7237
- mmu-mir-6236
- mmu-mir-6359
- mmu-mir-140
- mmu-mir-12187
- mmu-mir-5136
- mmu-mir-8107
- mmu-mir-7065
- mmu-mir-3068
- mmu-mir-5113
- mmu-mir-30c-1
- mmu-mir-128-1
- mmu-mir-6399
- mmu-mir-7029
- mmu-mir-6928
- mmu-mir-6910
- mmu-mir-1955
- mmu-mir-7036a
- mmu-mir-7090
- mmu-mir-6418
- mmu-mir-8093
- mmu-mir-1893
- mmu-mir-7674
- mmu-mir-702
- mmu-let-7i

microRNA set: Chd8
